Organism: Homo sapiens
Source: miEAA, GO Annotations indirect mature

microRNAs (308):
hsa-let-7c-3p hsa-miR-101-3p hsa-miR-1207-5p hsa-miR-1208 hsa-miR-1229-5p hsa-miR-1233-3p hsa-miR-1238-5p hsa-miR-124-3p hsa-miR-1245a hsa-miR-1247-3p hsa-miR-1252-5p hsa-miR-125b-5p hsa-miR-1270 hsa-miR-1273h-5p hsa-miR-1277-5p hsa-miR-1279 hsa-miR-128-3p hsa-miR-1281 hsa-miR-129-1-3p hsa-miR-129-2-3p hsa-miR-129-5p hsa-miR-1295b-3p hsa-miR-1299 hsa-miR-1303 hsa-miR-1304-3p
hsa-miR-130a-3p hsa-miR-130b-3p hsa-miR-1323 hsa-miR-133a-3p hsa-miR-135a-5p hsa-miR-135b-5p hsa-miR-138-1-3p hsa-miR-139-3p hsa-miR-142-5p hsa-miR-144-3p hsa-miR-1468-3p hsa-miR-148a-3p hsa-miR-148b-3p hsa-miR-149-3p hsa-miR-152-3p hsa-miR-183-5p hsa-miR-185-5p hsa-miR-186-5p hsa-miR-18a-5p hsa-miR-1909-5p hsa-miR-1910-3p hsa-miR-193a-3p hsa-miR-193b-3p hsa-miR-197-5p hsa-miR-1976
hsa-miR-199a-3p hsa-miR-199b-3p hsa-miR-19a-3p hsa-miR-19b-3p hsa-miR-204-3p hsa-miR-205-5p hsa-miR-2053 hsa-miR-2113 hsa-miR-2115-5p hsa-miR-216a-3p hsa-miR-216b-5p hsa-miR-219a-1-3p hsa-miR-219a-2-3p hsa-miR-221-3p hsa-miR-223-5p hsa-miR-224-5p hsa-miR-2276-3p hsa-miR-2467-5p hsa-miR-26b-5p hsa-miR-27b-5p hsa-miR-298 hsa-miR-300 hsa-miR-301a-3p hsa-miR-301b-3p hsa-miR-30b-3p
hsa-miR-30c-1-3p hsa-miR-30c-2-3p hsa-miR-31-5p hsa-miR-3115 hsa-miR-3122 hsa-miR-3123 hsa-miR-3125 hsa-miR-3129-5p hsa-miR-3132 hsa-miR-3133 hsa-miR-3152-3p hsa-miR-3155a hsa-miR-3155b hsa-miR-3173-3p hsa-miR-3177-5p hsa-miR-3185 hsa-miR-3192-5p hsa-miR-328-5p hsa-miR-329-3p hsa-miR-329-5p hsa-miR-331-3p hsa-miR-338-5p hsa-miR-340-5p hsa-miR-34a-5p hsa-miR-34b-3p
hsa-miR-34c-5p hsa-miR-3606-3p hsa-miR-3613-3p hsa-miR-3613-5p hsa-miR-3617-3p hsa-miR-362-3p hsa-miR-3622a-5p hsa-miR-3662 hsa-miR-3664-5p hsa-miR-3666 hsa-miR-3679-3p hsa-miR-3681-3p hsa-miR-3689a-3p hsa-miR-3689b-3p hsa-miR-3689c hsa-miR-3691-3p hsa-miR-3714 hsa-miR-374b-3p hsa-miR-378a-3p hsa-miR-378b hsa-miR-378c hsa-miR-378d hsa-miR-378e hsa-miR-378f hsa-miR-378h
hsa-miR-378i hsa-miR-381-3p hsa-miR-383-3p hsa-miR-3913-5p hsa-miR-3916 hsa-miR-3919 hsa-miR-3928-3p hsa-miR-3934-3p hsa-miR-3936 hsa-miR-3941 hsa-miR-3942-3p hsa-miR-3976 hsa-miR-412-3p hsa-miR-422a hsa-miR-4279 hsa-miR-4281 hsa-miR-4294 hsa-miR-4295 hsa-miR-4306 hsa-miR-431-5p hsa-miR-4310 hsa-miR-4311 hsa-miR-4314 hsa-miR-4423-3p hsa-miR-4426
hsa-miR-4464 hsa-miR-4476 hsa-miR-4485-5p hsa-miR-4496 hsa-miR-450a-1-3p hsa-miR-4522 hsa-miR-4531 hsa-miR-4533 hsa-miR-454-3p hsa-miR-455-3p hsa-miR-4638-3p hsa-miR-4643 hsa-miR-4644 hsa-miR-4646-5p hsa-miR-4647 hsa-miR-4658 hsa-miR-466 hsa-miR-4662b hsa-miR-4666b hsa-miR-4671-5p hsa-miR-4672 hsa-miR-4693-3p hsa-miR-4696 hsa-miR-4709-3p hsa-miR-4709-5p
hsa-miR-4717-3p hsa-miR-4722-3p hsa-miR-4728-5p hsa-miR-4729 hsa-miR-4736 hsa-miR-4748 hsa-miR-4758-5p hsa-miR-4763-3p hsa-miR-4778-5p hsa-miR-4782-5p hsa-miR-4789-3p hsa-miR-4795-3p hsa-miR-484 hsa-miR-486-3p hsa-miR-491-3p hsa-miR-5003-3p hsa-miR-5007-3p hsa-miR-5009-3p hsa-miR-500b-3p hsa-miR-5011-5p hsa-miR-5089-5p hsa-miR-5100 hsa-miR-511-3p hsa-miR-511-5p hsa-miR-513a-3p
hsa-miR-513c-3p hsa-miR-513c-5p hsa-miR-514b-5p hsa-miR-516b-5p hsa-miR-5192 hsa-miR-5197-3p hsa-miR-5197-5p hsa-miR-543 hsa-miR-548ac hsa-miR-548aj-5p hsa-miR-548aw hsa-miR-548az-5p hsa-miR-548bb-3p hsa-miR-548d-3p hsa-miR-548f-5p hsa-miR-548g-5p hsa-miR-548h-3p hsa-miR-548o-3p hsa-miR-548t-5p hsa-miR-548x-5p hsa-miR-548z hsa-miR-5580-3p hsa-miR-5582-3p hsa-miR-5582-5p hsa-miR-5586-3p
hsa-miR-5588-3p hsa-miR-5590-3p hsa-miR-568 hsa-miR-5680 hsa-miR-5682 hsa-miR-5689 hsa-miR-569 hsa-miR-5696 hsa-miR-5706 hsa-miR-571 hsa-miR-585-5p hsa-miR-586 hsa-miR-592 hsa-miR-597-5p hsa-miR-6073 hsa-miR-6077 hsa-miR-6083 hsa-miR-615-3p hsa-miR-619-5p hsa-miR-620 hsa-miR-624-3p hsa-miR-630 hsa-miR-6504-3p hsa-miR-6506-5p hsa-miR-6507-5p
hsa-miR-651-3p hsa-miR-6511a-5p hsa-miR-6513-5p hsa-miR-6516-5p hsa-miR-6727-3p hsa-miR-6731-5p hsa-miR-6732-5p hsa-miR-6747-3p hsa-miR-6747-5p hsa-miR-6752-5p hsa-miR-6754-3p hsa-miR-6760-3p hsa-miR-6772-5p hsa-miR-6778-3p hsa-miR-6779-5p hsa-miR-6780a-5p hsa-miR-6785-5p hsa-miR-6788-5p hsa-miR-6790-5p hsa-miR-6793-3p hsa-miR-6795-5p hsa-miR-6799-5p hsa-miR-6830-3p hsa-miR-6837-3p hsa-miR-6840-5p
hsa-miR-6842-5p hsa-miR-6859-5p hsa-miR-6870-3p hsa-miR-6876-5p hsa-miR-6878-5p hsa-miR-6883-5p hsa-miR-6885-5p hsa-miR-6887-5p hsa-miR-6890-3p hsa-miR-6891-5p hsa-miR-6894-5p hsa-miR-7-5p hsa-miR-7106-5p hsa-miR-7109-5p hsa-miR-7110-5p hsa-miR-7150 hsa-miR-7154-3p hsa-miR-7157-5p hsa-miR-7161-3p hsa-miR-759 hsa-miR-765 hsa-miR-766-5p hsa-miR-769-3p hsa-miR-7847-3p hsa-miR-8062
hsa-miR-8066 hsa-miR-8079 hsa-miR-8085 hsa-miR-887-5p hsa-miR-892b hsa-miR-924 hsa-miR-92a-3p hsa-miR-93-5p

microRNA set: response to UV-C (GO:0010225)
